Organism: Homo sapiens
Source: Harmonizome dataset HMDB Metabolites of Enzymes
Set type: metabolite
Association: protein-metabolite associations by manual literature curation
Measurement: association by literature curation

Genes (12):
- ABCC1 (ATP binding cassette subfamily C member 1 (ABCC1 blood group))
- CYP3A7 (cytochrome P450 family 3 subfamily A member 7)
- ABCB1 (ATP binding cassette subfamily B member 1)
- TUBB1 (tubulin beta 1 class VI)
- CYP19A1 (cytochrome P450 family 19 subfamily A member 1)
- CYP2C9 (cytochrome P450 family 2 subfamily C member 9)
- CYP1B1 (cytochrome P450 family 1 subfamily B member 1)
- CYP2C8 (cytochrome P450 family 2 subfamily C member 8)
- CYP3A5 (cytochrome P450 family 3 subfamily A member 5)
- ABCB11 (ATP binding cassette subfamily B member 11)
- CYP3A4 (cytochrome P450 family 3 subfamily A member 4)
- BCL2 (BCL2 apoptosis regulator)

Gene list: Paclitaxel
A tetracyclic diterpenoid isolated originally from the bark of the Pacific yew tree, Taxus brevifolia. It is a mitotic inhibitor used in cancer chemotherapy. Note that the use of the former generic name 'taxol' is now limited, as Taxol is a registered trade mark. (Chemical Entities of Biological Interest Ontology, CHEBI_45863)
Link: http://www.hmdb.ca/metabolites/HMDB15360
